Organism: Bos taurus
Source: Gene Ontology annotations
Aspect: biological process
Evidence codes: IEA electronic annotation

Genes annotated directly (1):
- TRNT1: involved in, IEA

Further genes annotated to more specific terms (5):
EXOSC3 ZCCHC7 EXOSC9 EXOSC8 EXOSC2

GO term: tRNA surveillance
The set of processes involved in identifying and degrading defective or aberrant tRNAs.
Identifier: GO:0106354
Parent terms: is a tRNA decay; is a RNA surveillance
Child terms with annotated genes: TRAMP-dependent tRNA surveillance pathway (5)
